Organism: Homo sapiens
Source: miEAA, miRTarBase mature

microRNAs (104):
hsa-miR-1827 hsa-miR-30c-5p hsa-miR-661 hsa-miR-374b-5p hsa-miR-4257 hsa-miR-30b-3p hsa-miR-6512-3p hsa-miR-4705 hsa-miR-19b-3p hsa-miR-6792-3p hsa-miR-766-3p hsa-miR-377-5p hsa-miR-5694 hsa-miR-940 hsa-miR-4772-3p hsa-miR-340-5p hsa-miR-7106-5p hsa-miR-548e-5p hsa-miR-22-3p hsa-miR-149-3p hsa-miR-4272 hsa-miR-130b-3p hsa-miR-6807-5p hsa-miR-6828-5p hsa-miR-30c-2-3p
hsa-miR-6884-5p hsa-miR-320a-3p hsa-miR-6799-5p hsa-miR-1273h-5p hsa-miR-6720-5p hsa-miR-6849-3p hsa-miR-6787-3p hsa-miR-4252 hsa-miR-30a-5p hsa-miR-4766-5p hsa-miR-4793-3p hsa-miR-216a-5p hsa-miR-1-3p hsa-miR-26a-2-3p hsa-miR-6788-5p hsa-miR-7703 hsa-miR-5195-5p hsa-miR-4478 hsa-miR-6840-3p hsa-miR-3929 hsa-miR-6731-3p hsa-miR-30b-5p hsa-miR-320c hsa-miR-665 hsa-miR-421
hsa-miR-485-5p hsa-miR-501-5p hsa-miR-6086 hsa-miR-374a-5p hsa-miR-30d-5p hsa-miR-3689a-3p hsa-miR-6736-3p hsa-miR-4728-5p hsa-miR-508-5p hsa-miR-30e-5p hsa-miR-4768-3p hsa-miR-6780a-5p hsa-miR-30c-1-3p hsa-miR-4482-3p hsa-miR-100-3p hsa-miR-4722-5p hsa-miR-3116 hsa-miR-3689b-3p hsa-miR-6893-5p hsa-miR-2467-3p hsa-miR-5590-3p hsa-miR-7159-3p hsa-miR-6516-5p hsa-miR-6883-5p hsa-miR-6500-3p
hsa-miR-6779-5p hsa-miR-1304-3p hsa-miR-1228-3p hsa-miR-6808-5p hsa-miR-320d hsa-miR-26a-1-3p hsa-miR-6887-3p hsa-miR-4691-5p hsa-miR-5193 hsa-miR-3689c hsa-miR-4490 hsa-miR-455-3p hsa-miR-34b-3p hsa-miR-500b-5p hsa-miR-3614-5p hsa-miR-142-5p hsa-miR-4429 hsa-miR-362-5p hsa-miR-6499-3p hsa-miR-4293 hsa-miR-887-5p hsa-miR-7160-5p hsa-miR-1284 hsa-miR-6890-3p hsa-miR-6785-5p
hsa-miR-4667-3p hsa-miR-4649-3p hsa-miR-320b hsa-miR-181a-5p

microRNA set: SRSF7
